Organism: Homo sapiens
Source: DisGeNET, all sources
Class: Finding

Score 0.1 to 0.3 (8):
- FLNA (filamin A)
- LBR (lamin B receptor)
- NOTCH3 (notch receptor 3)
- TGFB1 (transforming growth factor beta 1)
- SIK3 (SIK family kinase 3)
- SETBP1 (SET binding protein 1)
- ANKH (ANKH inorganic pyrophosphate transport regulator)
- AMER1 (APC membrane recruitment protein 1)

Disease: Sclerosis of skull base
UMLS: C1851714
